Relations of Homo sapiens ZNF555 in curated interaction databases, through Pathway Commons

ZNF555 interacts with CCNDBP1 (IntAct/BioGRID) [PMID 25416956, 31515488]; CEP70 (IntAct/BioGRID) [PMID 25416956]; CUL3 (BioGRID) [PMID 35563538]; HERC1 (IntAct/BioGRID) [PMID 28514442, 33961781]; KRTAP10-7 (IntAct/BioGRID) [PMID 25416956]; LTBP2 (BioGRID) [PMID 33961781]; MIGA1 (IntAct/BioGRID) [PMID 28514442, 33961781]; MTCL1 (IntAct/BioGRID) [PMID 28514442, 33961781]; NOTCH2 (BioGRID) [PMID 33961781]; TRIM28 (BioGRID) [PMID 35271311]; VIRMA (BioGRID) [PMID 29507755].